L-arginine catabolic process
Rattus norvegicus, Gene Ontology annotations

The chemical reactions and pathways resulting in the breakdown of L-arginine.

Identifier: GO:0006527
Synonyms: arginine breakdown; arginine catabolism; arginine degradation
Parent terms: is a arginine metabolic process; is a amino acid catabolic process; is a proteinogenic amino acid catabolic process
Aspect: biological process
Evidence codes: IBA biological aspect of ancestor; IDA direct assay; IEA electronic annotation; ISO sequence orthology

Genes annotated directly (8):
- Agmat (agmatinase): involved in, IBA
- Arg1 (arginase 1): involved in, ISO
- Ddah1 (dimethylarginine dimethylaminohydrolase 1): involved in, IEA; ISO
- Nos1 (nitric oxide synthase 1): involved in, IDA PMID:1383204; IBA
- Nos2 (nitric oxide synthase 2): involved in, IBA; ISO
- Nos3 (nitric oxide synthase 3): involved in, IBA; ISO
- Oat (ornithine aminotransferase): involved in, IBA
- Padi3 (peptidyl arginine deiminase 3): involved in, IDA PMID:9192727
